# Sertoli cell fate commitment

Organism: Canis lupus familiaris
Source: Gene Ontology annotations
Aspect: biological process
Evidence codes: IEA electronic annotation

The process in which the cellular identity of Sertoli cells is acquired and determined.

Genes annotated directly (1):
- RARA (retinoic acid receptor alpha): involved in, IEA

Identifier: GO:0060010
Parent terms: is a developmental process involved in reproduction; is a epithelial cell fate commitment; part of Sertoli cell differentiation
